Organism: Homo sapiens
Source: Harmonizome dataset PFOCR Pathway Figure Associations 2023
Set type: pathway

Genes (71):
ARNT, ASCL2, ATF1, ATF2, ATF7, BATF, CLOCK, CREBBP, CREM, E2F1, E2F2, E2F3, E2F4, E2F6, EGR1, EGR2, EGR3, ERBB2, ESR1, ESR2, FOS, FOSB, FOSL2, GRB7, HES1,
HEY2, HIF1A, HMGCS2, JDP2, JUN, JUNB, JUND, KLF16, KLF9, LUM, MAF, MAFF, MAFG, MAX, MEF2D, MEIS2, MSC, MXI1, MYC, MYCN, NFE2, NFIL3, NFKB2, NFYA, NFYC,
NPAS2, NR4A2, NUCLEOLIN, PBX2, REL, RELA, REST, RFX1, RORC, RXRA, RXRB, RXRG, SOX18, SP1, SP3, SRF, TCF3, TF, TFDP2, THRB, VDR

Gene set: PMC2312359__F4
Composite list of expressed genes and enriched transcription factors implicates specific regulatory networks (Pathway Figure Optical Character Recognition, )
Study: PMC2312359
Link: https://pfocr.wikipathways.org/figures/PMC2312359__F4.html
